Organism: Homo sapiens
Source: Harmonizome dataset GO Biological Process Annotations 2025
Set type: biological process
Association: gene-biological process associations from curated gene annotations
Measurement: association by literature curation

Genes (9):
FADD, TNFRSF10B, TNFRSF10A, TNFRSF10C, ZDHHC3, CASP8, SPI1, TRADD, TNFSF10

Gene set: TRAIL-activated apoptotic signaling pathway
An extrinsic apoptotic signaling pathway initiated by the binding of the ligand TRAIL (tumor necrosis factor-related apoptosis-inducing ligand) to a death receptor on the cell surface. (Gene Ontology, GO_0036462)
Link: http://amigo.geneontology.org/amigo/term/GO:0036462
